Gonococcal conjunctivitis
Homo sapiens, Enrichr library Rare Diseases AutoRIF Gene Lists

Set type: genes associated with a disease
Resource: https://amp.pharm.mssm.edu/geneshot/

Genes (16):
AFP, ASL, CFP, COCH, CRP, DDT, HLA-B, LUM, MAK, MTR, NRL, PIP, SELENOM, STH, STS, TF
